# DIHYDREXIDINE TTD 00007580

Organism: Homo sapiens
Source: Enrichr library DSigDB
Set type: genes related to a drug: targets, kinase assay hits, perturbation signatures and literature links
Resource: http://tanlab.ucdenver.edu/DSigDB/DSigDBv1.0/

Genes (11):
DRD3, CYP1A2, DRD2, DRD4, NFKB1, CYP2D6, DRD5, HSD17B10, DRD1, TDP1, THPO
